Gene list: Calabro syndrome
Species: Homo sapiens
Database: Enrichr library Rare Diseases AutoRIF ARCHS4 Predictions
Set type: genes associated with a disease
Resource: https://amp.pharm.mssm.edu/geneshot/

Genes (200):
FGB, RXRA, SLC38A3, SLCO1B1, APOC1, C4A, F7, ABCG8, SLC2A2, CFB, SPHK1, HPR, ITIH1, DPYS, AGPAT3, ELL, ADH6, MBL2, APOH, SERPINF2, ALB, F2, HP, PACSIN2, ALDH4A1,
OTC, HPN, ORM1, SLC25A47, PICALM, FGL1, APOA5, ASGR2, F11, CFHR5, MMP19, ACSM5, C2, TICAM1, RP4-608O15.3, LAMP1, SIGLEC1, NINJ1, SERPINA1, KHNYN, CYP2C9, UGT2B10, F9, CYP4A11, C5,
CYP2E1, SERPINC1, CPB2, EPHX1, PRODH2, ARG1, AMPD3, SERPINA4, ADH1A, AOX1, HPD, AGXT, ARAP1, ACSL1, C3P1, ANG, PFKFB3, SERPIND1, FGG, PPARD, ZC3H12A, ITIH4, STK40, ARHGAP31, EHD1,
SELENOP, TJP2, TNFAIP2, MGAT1, CYP4F3, GYS2, UGT2B7, ICAM1, ATRN, LRG1, BAAT, SEC16B, ARHGEF2, C1QC, TMBIM1, BCL3, GAA, HAO2, SPSB1, CTSZ, HGFAC, OSGIN1, TOM1, MAN2B1, NUCB1,
HSD17B6, CHMP4B, FCGRT, KNG1, ITIH3, CFH, C8B, SLCO2B1, MYO9B, SLC22A7, RAPGEF1, HAO1, RAB35, TNFRSF1B, SLC22A1, TBC1D2B, CFHR4, ARHGEF11, SOCS3, TRIM25, UGT2B4, C9, C8A, TLN1, PAH,
POR, CYP2C8, C3, ABCB4, LRP10, RP5-966M1.6, F13B, SQOR, HGD, IL13RA1, NR1I2, AMBP, PLG, CFHR3, IGF2R, CFHR2, SIRPA, MTND4P20, ELF4, TMEM127, TMEM63B, C4BPA, RNF19B, PON1, GLYCTK,
PILRA, AKR1C4, ANGPTL3, DNM2, GRN, OGFR, CYP2D6, TGOLN2, HPX, ISY1-RAB43, C6, FOSL2, MAT1A, GRINA, TDO2, TF, INHBC, CD68, MINK1, ARHGEF10L, VTN, UROC1, H6PD, CREG1, MAPKAPK2,
PROC, SAA4, NFKB2, GJB1, ZDHHC5, PLEKHM2, OSCAR, FURIN, CEBPB, ORM2, AFM, GAK, CYP27A1, SLC15A3, SBNO2, TNIP1, UGT1A4, MST1, APOC4-APOC2, AGT, LILRB2, TPCN1, FGA, APOC3, SDS
